Disease: infantile onset multisystem autoimmune disease 1
Species: Homo sapiens
Database: Rat Genome Database disease ontology annotations
Description: An infantile onset multisystem autoimmune disease characterized by early childhood onset of a spectrum of autoimmune disorders affecting multiple organs that has material basis in heterozygous gain of function mutation in the STAT3 gene on chromosome 17q21.
Identifier: DOID:0061160
Synonyms: ADMIO1; STAT3-related early-onset multisystem autoimmune disease
Parent terms: is a autosomal dominant disease; is a infantile onset multisystem autoimmune disease
Evidence codes: IAGP association of genotype and phenotype

Genes annotated directly (1):
- STAT3 (signal transducer and activator of transcription 3): IAGP from ClinVar; IAGP from OMIM; IAGP from ClinVar PMID:17676033; 5 more
